Organism: Homo sapiens
Source: DGIdb

Targets (4):
- FEN1 (flap structure-specific endonuclease 1): DTC
- YES1 (YES proto-oncogene 1, Src family tyrosine kinase): DTC
- SNCA (synuclein alpha): DTC
- POLI (DNA polymerase iota): DTC

Compound: GW305074X
